uterus cyst
Mus musculus, Mouse Genome Informatics, Mammalian Phenotype annotations of single-gene genotypes

presence of one or more fluid-filled sacs inside the lumen of the uterus; usually refers to benign growths

Identifier: MP:0009082
Synonyms: cystic metra; cystic uterus; metral cyst; metral cysts; uterine cyst; uterine cysts
Parent terms: is a abnormal uterus morphology; is a abnormal cyst

Genes whose perturbation gives this phenotype (10):
- Acsl4 (acyl-CoA synthetase long-chain family member 4): Acsl4<tm1Tty>/Acsl4<+> PMID:11409893
- Adamts1 (ADAM metallopeptidase with thrombospondin type 1 motif 1): Adamts1<tm1Hku>/Adamts1<tm1Hku> PMID:10811842
- Cav1 (caveolin 1, caveolae protein): Cav1<tm1.1Aia>/Cav1<tm1.1Aia> PMID:21467199
- Cdc73 (cell division cycle 73, Paf1/RNA polymerase II complex component): Cdc73<Gt(RRE190)Byg>/Cdc73<+> PMID:28288139
- Chd2 (chromodomain helicase DNA binding protein 2): Chd2<Gt(RRBO46)Byg>/Chd2<+> PMID:18386809
- Cyp11b1 (cytochrome P450, family 11, subfamily b, polypeptide 1): Cyp11b1<tm1Chjk>/Cyp11b1<tm1Chjk> PMID:19029289
- Drd2 (dopamine receptor D2): Drd2<tm1Low>/Drd2<tm1Low> PMID:9247267
- Esr1 (estrogen receptor 1 (alpha)): Esr1<tm1.1Lja>/Esr1<+> PMID:12351685; Esr1<tm3.1Ksk>/Esr1<tm3.1Ksk> PMID:21873215
- Fshr (follicle stimulating hormone receptor): Fshr<tm1Saco>/Fshr<+> PMID:12193578
- Hoxa10 (homeobox A10): Hoxa10<tm1Ipc>/Hoxa10<tm1Ipc> PMID:7667266
